Organism: Homo sapiens
Source: Enrichr library DisGeNET
Set type: genes associated with a disease
Resource: https://www.disgenet.org

Genes (14):
ADAM12, MMP1, TIMP1, MMP2, TLR2, MMP13, ITGAM, TIMP4, CD33, TIMP2, CXCL8, S100A8, CSF2, VEGFA

Gene list: Chronic ulcer
